Organism: Rattus norvegicus
Source: Rat Genome Database disease ontology annotations
Evidence codes: ISO sequence orthology

Genes annotated directly (1):
- Itga3 (integrin subunit alpha 3): ISO from OMIM; ISO from ClinVar PMID:16199547

Disease: Junctional Epidermolysis Bullosa 7, with Interstitial Lung Disease and Nephrotic Syndrome
An autosomal recessive multiorgan disorder that includes congenital interstitial lung disease, nephrotic syndrome, and epidermolysis bullosa. Caused by homozygous mutation in the ITGA3 gene on chromosome 17q21.
Identifier: DOID:9006333
Synonyms: ILNEB; interstitial lung disease, nephrotic syndrome, and congenital epidermolysis bullosa; ITGA3-RELATED CONDITION; JEB7
Parent terms: is a nephrotic syndrome; is a interstitial lung disease; is a junctional epidermolysis bullosa
